NONHSAG002561
Homo sapiens, miEAA, NPInter mature

microRNAs (22):
- hsa-miR-129-5p
- hsa-miR-139-3p
- hsa-miR-142-3p
- hsa-miR-216a-3p
- hsa-miR-218-1-3p
- hsa-miR-219a-5p
- hsa-miR-221-3p
- hsa-miR-326
- hsa-miR-330-3p
- hsa-miR-340-5p
- hsa-miR-34a-3p
- hsa-miR-34c-5p
- hsa-miR-361-3p
- hsa-miR-3681-3p
- hsa-miR-374c-5p
- hsa-miR-449a
- hsa-miR-449b-3p
- hsa-miR-4782-5p
- hsa-miR-485-3p
- hsa-miR-539-3p
- hsa-miR-582-3p
- hsa-miR-655-3p
